Organism: Homo sapiens
Source: DisGeNET, curated associations
Class: Injury or Poisoning

Associated genes (21):
- AHR (aryl hydrocarbon receptor): score 0.30; CTD; 1 papers
- ALB (albumin): score 0.30; CTD; 1 papers
- CYP1A1 (cytochrome P450 family 1 subfamily A member 1): score 0.30; CTD; 2 papers
- CYP1A2 (cytochrome P450 family 1 subfamily A member 2): score 0.30; CTD; 1 papers
- ELF3 (E74 like ETS transcription factor 3): score 0.30; CTD; 1 papers
- FGF7 (fibroblast growth factor 7): score 0.30; CTD; 1 papers
- HMOX1 (heme oxygenase 1): score 0.30; CTD; 1 papers
- TNC (tenascin C): score 0.30; CTD; 1 papers
- IL6 (interleukin 6): score 0.30; CTD; 1 papers
- MME (membrane metalloendopeptidase): score 0.30; CTD; 1 papers
- NGF (nerve growth factor): score 0.30; CTD; 1 papers
- NTRK1 (neurotrophic receptor tyrosine kinase 1): score 0.30; CTD; 1 papers
- CCL2 (C-C motif chemokine ligand 2): score 0.30; CTD; 1 papers
- CCL3 (C-C motif chemokine ligand 3): score 0.30; CTD; 1 papers
- CCL4 (C-C motif chemokine ligand 4): score 0.30; CTD; 1 papers
- TGFA (transforming growth factor alpha): score 0.30; CTD; 1 papers
- TLR4 (toll like receptor 4): score 0.30; CTD; 1 papers
- TNF (tumor necrosis factor): score 0.30; CTD; 2 papers
- TNFRSF1A (TNF receptor superfamily member 1A): score 0.30; CTD; 1 papers
- SIRT1 (sirtuin 1): score 0.30; CTD; 1 papers
- PDGFD (platelet derived growth factor D): score 0.30; CTD; 1 papers

Disease: Lung Injury
UMLS: C0273115
